# BMP4

Organism: Homo sapiens
Source: Harmonizome dataset Pathway Commons Protein-Protein Interactions
Set type: interacting protein
Association: protein-protein associations from low-throughput or high-throughput protein-protein interaction data
Measurement: association by data aggregation

bone morphogenetic protein 4. The protein encoded by this gene is a member of the bone morphogenetic protein family which is part of the transforming growth factor-beta superfamily. The superfamily includes large families of growth and differentiation factors. Bone morphogenetic proteins were originally identified by an ability of demineralized bone extract to induce endochondral osteogenesis in vivo in an extraskeletal site. This particular family member plays an important role in the onset of endochondral bone formation in humans, and a reduction in expression has been associated with a variety of bone diseases, including the heritable disorder Fibrodysplasia Ossificans Progressiva. Alternative splicing in the 5' untranslated region of this gene has been described and three variants are described, all encoding an identical protein. [provided by RefSeq, Jul 2008] (NCBI Entrez Gene Database, 652)

Genes (35):
MAP3K7CL, WFIKKN1, HRAS, TAB2, SOSTDC1, CHRDL1, TAB1, BMPR1B, BMPR1A, TWSG1, SMAD3, BGN, CHRDL2, WFIKKN2, GREM2, HTRA1, UBC, SMAD5, E2F1, MAP3K7, ZFYVE9, BAMBI, STAP2, NRAS, BMPER,
CHRD, FKBP1A, SMAD2, FSTL1, RRAS, NOG, SMAD1, BMP8B, BMPR2, SMAD9

Link: http://www.ncbi.nlm.nih.gov/gene/652
